microRNA set: ELK1
Species: Homo sapiens
Database: miEAA, TransmiR Transcription factors precursor

microRNAs (124):
- hsa-mir-6505
- hsa-mir-1236
- hsa-mir-558
- hsa-mir-12119
- hsa-mir-4467
- hsa-mir-5089
- hsa-mir-4657
- hsa-mir-5697
- hsa-mir-1180
- hsa-mir-6743
- hsa-mir-3177
- hsa-mir-762
- hsa-mir-30c-1
- hsa-mir-7111
- hsa-mir-4723
- hsa-mir-5091
- hsa-mir-6842
- hsa-mir-1307
- hsa-mir-19b-1
- hsa-mir-6847
- hsa-mir-658
- hsa-mir-6855
- hsa-mir-4434
- hsa-mir-144
- hsa-mir-4782
- hsa-mir-26b
- hsa-mir-6859-3
- hsa-mir-663a
- hsa-mir-6826
- hsa-mir-4733
- hsa-mir-3155a
- hsa-mir-4664
- hsa-mir-4512
- hsa-mir-30e
- hsa-mir-21
- hsa-mir-6751
- hsa-mir-1302-3
- hsa-mir-5047
- hsa-mir-31
- hsa-mir-17
- hsa-mir-4638
- hsa-mir-4779
- hsa-mir-6758
- hsa-mir-6516
- hsa-mir-6844
- hsa-mir-5001
- hsa-mir-4508
- hsa-mir-4655
- hsa-mir-34a
- hsa-mir-659
- hsa-mir-548e
- hsa-mir-3064
- hsa-mir-4515
- hsa-mir-7974
- hsa-mir-6837
- hsa-mir-6733
- hsa-mir-4999
- hsa-mir-593
- hsa-mir-548o-2
- hsa-mir-4728
- hsa-mir-4736
- hsa-mir-3913-1
- hsa-mir-3138
- hsa-mir-12136
- hsa-mir-5090
- hsa-mir-4730
- hsa-mir-3913-2
- hsa-mir-3157
- hsa-mir-6831
- hsa-mir-1914
- hsa-mir-6850
- hsa-mir-1271
- hsa-mir-6090
- hsa-mir-4750
- hsa-mir-210
- hsa-mir-6752
- hsa-mir-5094
- hsa-mir-1255b-2
- hsa-mir-103a-1
- hsa-mir-320a
- hsa-mir-10396a
- hsa-mir-7851
- hsa-mir-19a
- hsa-mir-6852
- hsa-mir-1302-2
- hsa-mir-200b
- hsa-mir-4721
- hsa-mir-6878
- hsa-mir-4485
- hsa-mir-18a
- hsa-mir-6859-1
- hsa-mir-8075
- hsa-mir-3944
- hsa-mir-1302-11
- hsa-mir-647
- hsa-mir-1302-10
- hsa-mir-4523
- hsa-mir-4519
- hsa-mir-3115
- hsa-mir-1539
- hsa-mir-10397
- hsa-mir-5009
- hsa-mir-6816
- hsa-mir-4642
- hsa-mir-4258
- hsa-mir-20a
- hsa-mir-6748
- hsa-mir-6869
- hsa-mir-4690
- hsa-mir-6853
- hsa-mir-4727
- hsa-mir-1304
- hsa-mir-6735
- hsa-mir-92a-1
- hsa-mir-5787
- hsa-mir-637
- hsa-mir-6856
- hsa-mir-6515
- hsa-mir-6797
- hsa-mir-4660
- hsa-mir-8077
- hsa-mir-611
- hsa-mir-186
- hsa-mir-3648-2
